NKX6-1 (NK6 homeobox 1)
Homo sapiens, ChEA3 tissue library, heart

Content: genes co-expressed with the factor in samples of this tissue

Co-expressed genes (300):
VGLL1, BNIP5, CPA2, PDX1, MTND4P20, CDX2, SHH, RP11-599B13.9, URAD, DIO3, SERPINA12, NMBR, ADAM2, PTF1A, PRR15L, TFAP2B, VTCN1, RP11-3L10.3, SCML2P1, CAPN6, CTD-2005D20.1, CCDC187, CYP2W1, KANK4, NF1P10,
AQP12B, SOWAHA, RP11-21I4.3, GABRP, DLK1, GPR101, ANGPTL6, GSTA1, PHYHIPL, LRFN2, TRIM15, RP11-393M18.5, KRT18P42, RNF183, TMEM215, RP13-266I11.1, MNX1, RP3-407E4.3, CHAT, OR52K3P, ACY3, UBTFL8, EPS8L3, RP11-16L9.1, ELSPBP1,
RP11-3L10.2, GPRC6A, PNLIPRP2, RP11-325P15.1, MED15P8, RP11-288G3.4, CYP2C19, SLC44A4, POTED, GNRH2, NGB, NELL1, ZSWIM5P3, KRT17, LRATD1, TDO2, FXYD3, ENPP7, WNT16, AC010970.2, GLT6D1, MAGEL2, AQP12A, C2orf72, TNFSF15,
GJB1, BX072566.1, RBBP8NL, RPS15AP5, NR1H4, KRT18P64, IFNL3P1, STMN2, PNRC2P1, RNASE9, SLC39A5, SFRP2, RP11-972K6.1, RBP2, LAMC3, RPL23AP46, RP1-153P14.3, ATP8A2, RP11-397E7.2, SLC25A5P4, SPINK1, CYP4F27P, OR10W1, TRIM53BP, RBP3,
RAP2CP1, IQCF5, CRB3P1, OTOR, AMN, APOA4, OR7E116P, PANX3, MTCO1P4, AGR3, AC004980.8, SMARCE1P2, SOWAHB, CT45A2, LCE1E, GSTA2, RP11-329N22.2, MAGEA3, USH1C, TSPY5P, RP1-212G6.4, RP11-400G3.5, RP11-265D20.1, TRAPPC2P4, GOT1L1,
ZNF736P10Y, LGALS16, GPATCH11P1, RP4-614C10.4, SLC4A1APP2, NPW, SSTR3, GAPDHP48, CRYGC, RP11-655M14.4, RPL23AP6, CFAP90, RP11-206P5.2, SEC63P2, HMGB1P18, DDX3P3, RPS26P54, TMEM278, RPS16P8, OXT, RP11-734E19.1, ASCL1, AC109815.2, MYO1A, RP11-58A17.2,
HMGB1P47, RPL35P9, COL9A3, LRRC72, RP11-719K4.3, FGB, RP11-390F4.2, RARRES2P2, RP11-468N14.7, HMGB1P11, NF1P8, RNF19BPY, TMEM207, CTD-2613O8.1, DNAAF11P1, KLF2P1, RP3-477M7.5, XAGE2, MRPL20P1, UNC93A, FGG, RP4-595K12.2, SSXP10, RP11-221H10.2, RP11-188I24.1,
NDUFB4P11, CEACAM18, OR11L1, AC005262.4, RPL10P14, AC009502.1, C1orf116, TRIM43CP, KRT8P32, VN1R46P, NPM1P41, AC087762.1, TRIM53CP, AC004938.5, OR8B7P, KRT18P46, ZNF285CP, SERPINE3, RPL10AP5, UPK3A, AC090453.1, MRPS36P5, TCEAL4P1, AC010240.3, COLEC11,
FGFBP1, CDKN1C, GS1-388B5.4, RPS6P8, DMRT3, LY6G6D, AC092106.2, BANF2, TNP1, AC068135.1, OR8Q1P, KRT18P23, CTD-2105E13.6, SUB1P3, WNT7B, PCMTD1P7, CTC-461H2.2, UGT1A8, RP11-468N14.6, NPBWR2, RP11-44F21.4, RP11-58A17.3, PCDHB5, MTNR1B, RP11-1085N6.1,
RP11-476I15.6, CUBNP2, HTR1A, RP11-849F2.10, OR2I1, RPS11P7, RP11-641A6.5, RPL23AP71, RP11-702C7.2, RPL23AP28, LA16C-349E11.1, RP1-85D24.3, RPL31P59, RP11-234N17.1, LARP1BP1, OR8D4, CTD-2299E8.1, RP3-407E4.2, OR6T1, MESTP3, SMIM24, RP3-445O10.1, TCEA1P3, RP11-700P18.2, AC009477.7,
KARS1P3, OSBPL9P2, NDUFA5P4, B3GNT3, RPL22P18, LIM2, WNT6, GGTLC2, RP11-736N17.9, RPL22P22, GLP2R, NECTIN4, RPS10P20, HAUS1P1, NDST3, CARS1P2, CERS3, RP11-468N14.09, TMEM270, OR8A1, OR5H5P, IGLJ2, OR8B4, RP11-373A6.1, RPL21P54,
CTC-281F24.2, NF1P7, SPINT2, TMSB4XP3, PSAT1P2, SYT4, PDIA3P2, RPL37P15, RBP4, OR5BR1P, AC009963.5, AP000797.1, ASCL2, SDAD1P2, MDFI, FOXR1, RP11-33E24.3, OLIG3, CTD-2526L21.3, GVINP2, KB-1269D1.8, RP11-478B9.2, RP11-318G8.2, CYCSP25, CCKAR
